Relations of Homo sapiens LRSAM1 in curated interaction databases, through Pathway Commons

LRSAM1 interacts with ACTA1 (BioGRID) [PMID 33961781]; ACTC1 (IntAct) [PMID 27615052]; ANKMY2 (BioGRID) [PMID 22863883]; AP3B1 (BioGRID) [PMID 25380047]; ATXN1 (IntAct/BioGRID/HPRD) [PMID 16713569, 32814053]; ATXN7 (IntAct/BioGRID) [PMID 21078624]; BTN2A1 (HPRD) [PMID 16169070]; CBS (BioGRID) [PMID 22863883]; CCDC6 (IntAct/BioGRID) [PMID 32296183]; CFH (BioGRID) [PMID 34943047]; CFTR (IntAct) [PMID 36012204]; CNOT6L (BioGRID) [PMID 33961781]; CTPS2 (BioGRID) [PMID 22863883]; CUL3 (BioGRID) [PMID 35563538]; DBNL (BioGRID) [PMID 22863883]; DDX5 (BioGRID) [PMID 22863883]; DENND6A (BioGRID) [PMID 35831314]; DMAP1 (IntAct/BioGRID) [PMID 32296183]; DR1 (BioGRID) [PMID 22863883]; EGFR (BioGRID) [PMID 15256501]; EHD4 (BioGRID) [PMID 22863883]; ERO1A (BioGRID) [PMID 22863883]; FAM178B (IntAct/BioGRID/HPRD) [PMID 16169070]; FUS (IntAct) [PMID 27615052]; FXR1 (IntAct/BioGRID) [PMID 21653829].
LRSAM1 interacts with G3BP1 (IntAct) [PMID 27615052]; GABARAPL2 (IntAct/HPRD) [PMID 16169070]; GOPC (BioGRID) [PMID 22863883]; GPR108 (BioGRID) [PMID 16169070]; GRIK5 (IntAct/HPRD) [PMID 16169070]; GSK3A (HPRD) [PMID 14635195]; HNF4A (BIND) [PMID 14988562]; HNRNPK (IntAct) [PMID 27615052]; HRAS (BioGRID) [PMID 30639242]; HSD17B4 (BioGRID) [PMID 33961781]; HSF1 (BioGRID) [PMID 22863883]; HSP90AA1 (BioGRID) [PMID 22939624]; HSP90AB1 (IntAct) [PMID 22939624]; HSPBP1 (BioGRID) [PMID 22863883]; HUNK (IntAct) [PMID 35914814]; ISCA1 (BioGRID) [PMID 33961781]; KCNH7 (BioGRID) [PMID 33961781]; KCNK3 (IntAct) [PMID 36012204]; KLC1 (IntAct/BioGRID/HPRD) [PMID 16169070]; LIPF (IntAct/BioGRID) [PMID 26186194, 28514442, 33961781]; LRRC46 (IntAct/BioGRID) [PMID 26186194, 28514442, 33961781]; LRRK2 (IntAct) [PMID 31046837]; LSS (BioGRID) [PMID 33961781]; MAGEA1 (BioGRID) [PMID 25590999]; MDM4 (IntAct/BioGRID) [PMID 22493164].
LRSAM1 interacts with MGAT4B (IntAct/HPRD) [PMID 16169070]; MKRN3 (IntAct/BioGRID) [PMID 22493164]; MPRIP (BioGRID) [PMID 33961781]; MTMR2 (BioGRID) [PMID 22863883]; MUTYH (IntAct/HPRD) [PMID 16169070]; MYC (BioGRID) [PMID 29467282]; MYL2 (IntAct/HPRD) [PMID 16169070]; NINL (IntAct/BioGRID) [PMID 16169070]; P3H1 (BioGRID) [PMID 22863883]; PAPOLG (BioGRID) [PMID 33961781]; PHF23 (IntAct/BioGRID/HPRD) [PMID 16169070, 25484098]; PLIN3 (BioGRID) [PMID 22863883]; PPME1 (BioGRID) [PMID 22863883]; RAI14 (BioGRID) [PMID 33961781]; RNF111 (IntAct/BioGRID) [PMID 22493164]; RPL23A (IntAct) [PMID 27615052]; RXRG (IntAct/HPRD) [PMID 16169070]; SCRIB (BioGRID) [PMID 33961781]; SNRPD2 (IntAct) [PMID 27615052]; TERF1 (IntAct/BioGRID) [PMID 21044950]; TMSB4Y (BioGRID) [PMID 33961781]; TNFRSF10C (IntAct/HPRD) [PMID 16169070]; TRIM17 (IntAct/BioGRID) [PMID 22493164]; TRIM67 (BioGRID) [PMID 36215168]; TRIM74 (IntAct/BioGRID) [PMID 22493164].
LRSAM1 interacts with TSC1 (IntAct/BioGRID) [PMID 21653829]; TSG101 (IntAct/BioGRID/HPRD) [PMID 15256501, 16189514, 18077552, 19542561, 19549727, 25416956 and 3 more]; TUBB (IntAct) [PMID 27615052]; UBA1 (IntAct) [PMID 25260751]; UBE2B (IntAct) [PMID 28335037]; UBE2D1 (IntAct/BioGRID) [PMID 19549727, 26811492, 28335037]; UBE2D2 (IntAct/BioGRID) [PMID 19549727]; UBE2D3 (IntAct/BioGRID) [PMID 19549727]; UBE2D4 (IntAct/BioGRID) [PMID 19549727]; UBE2E1 (IntAct/BioGRID) [PMID 19549727]; UBE2H (IntAct/BioGRID) [PMID 19549727]; UBE2I (BioGRID) [PMID 32296183]; UBE2J1 (IntAct/BioGRID) [PMID 19690564]; UBE2K (BioGRID) [PMID 19549727]; UBE2N (IntAct/BioGRID) [PMID 19549727, 19690564, 25260751, 28335037]; UBE2V1 (IntAct) [PMID 25260751]; UBE2W (IntAct/BioGRID) [PMID 19549727]; UBE3A (BioGRID) [PMID 22863883]; UEVLD (IntAct/BioGRID) [PMID 19549727]; USP2 (BioGRID) [PMID 23105109]; USP21 (BioGRID) [PMID 23105109]; UTP6 (IntAct/BioGRID) [PMID 28514442]; VPS11 (IntAct/BioGRID) [PMID 22493164]; XAF1 (IntAct/BioGRID) [PMID 32296183]; YTHDF1 (BioGRID) [PMID 22939629].
LRSAM1 interacts with ZMAT4 (IntAct/BioGRID) [PMID 32296183].